Organism: Xenopus tropicalis
Source: Alliance of Genome Resources disease annotations
Evidence codes: IEA electronic annotation

Associated genes (5):
- cyba (cytochrome b-245 alpha polypeptide): implicated via orthology, IEA based on CYBA (Hsa), cyba (Dre)
- ifng (interferon gamma): implicated via orthology, IEA based on IFNG (Hsa)
- tlr9 (toll like receptor 9): marker via orthology, IEA based on TLR9 (Hsa)
- ncf1 (neutrophil cytosolic factor 1): implicated via orthology, IEA based on NCF1 (Hsa)
- cybb (cytochrome b-245, beta polypeptide): implicated via orthology, IEA based on CYBB (Hsa)

Further genes annotated to more specific terms (5):
cybc1 ncf2 ncf4 rag1 rag2

Disease: chronic granulomatous disease
A phagocyte bactericidal dysfunction characterized by an inability to resist repeated infectious diseases and a tendency to develop chronic inflammation. Life-threatening recurrent fungal and bacterial infections affecting the skin, lungs, liver, lymph nodes, and bones may occur along with swollen areas of inflamed tissues known as granulomas that can be widely distributed.
Identifier: DOID:3265
Synonyms: autosomal recessive chronic granulomatous disease; Bridges-Good syndrome; CGD; chronic granulomatous diseases; congenital dysphagocytosis; Quie syndrome
Parent terms: is a phagocyte bactericidal dysfunction
Child terms with annotated genes: autosomal recessive chronic granulomatous disease 2 (1); autosomal recessive chronic granulomatous disease 1 (1); autosomal recessive chronic granulomatous disease 4 (1); autosomal recessive chronic granulomatous disease 3 (1); X-linked chronic granulomatous disease (1); autosomal recessive chronic granulomatous disease 5 (1); combined cellular and humoral immune defects with granulomas (2)
